Organism: Pseudomonas aeruginosa PAO1
Source: Gene Ontology annotations
Aspect: biological process
Evidence codes: IEA electronic annotation

Genes annotated directly (1):
- msbA (transporter MsbA): involved in, IEA

GO term: ATP transport
The directed movement of ATP, adenosine triphosphate, into, out of or within a cell, or between cells, by means of some agent such as a transporter or pore.
Identifier: GO:0015867
Parent terms: is a purine ribonucleotide transport; is a adenine nucleotide transport
